paraplegia
Homo sapiens, Harmonizome dataset DISEASES Curated Gene-Disease Association Evidence Scores

Set type: disease
Association: gene-disease associations by integrating evidence from manual literature curation
Measurement: association by literature curation

Genes (41):
- ATL1 (atlastin GTPase 1)
- SPART (spartin)
- AP5Z1 (adaptor related protein complex 5 subunit zeta 1)
- ERLIN2 (ER lipid raft associated 2)
- SPAST (spastin)
- CYP7B1 (cytochrome P450 family 7 subfamily B member 1)
- KIF1A (kinesin family member 1A)
- PNPLA6 (patatin like domain 6, lysophospholipase)
- CYP2U1 (cytochrome P450 family 2 subfamily U member 1)
- SPG7 (SPG7 matrix AAA peptidase subunit, paraplegin)
- VPS37A (VPS37A subunit of ESCRT-I)
- AMPD2 (adenosine monophosphate deaminase 2)
- TECPR2 (tectonin beta-propeller repeat containing 2)
- C19orf12 (chromosome 19 open reading frame 12)
- HSPD1 (heat shock protein family D (Hsp60) member 1)
- FA2H (fatty acid 2-hydroxylase)
- SPG21 (SPG21 abhydrolase domain containing, maspardin)
- MTRFR (mitochondrial translation release factor in rescue)
- ARL6IP1 (ARL6 interacting reticulophagy regulator 1)
- RTN2 (reticulon 2)
- REEP2 (receptor accessory protein 2)
- GJC2 (gap junction protein gamma 2)
- ZFYVE27 (zinc finger FYVE-type containing 27)
- SPG11 (SPG11 vesicle trafficking associated, spatacsin)
- DDHD2 (DDHD domain containing 2)
- ZFYVE26 (zinc finger FYVE-type containing 26)
- NT5C2 (5'-nucleotidase, cytosolic II)
- GBA2 (glucosylceramidase beta 2)
- SLC33A1 (solute carrier family 33 member 1)
- B4GALNT1 (beta-1,4-N-acetyl-galactosaminyltransferase 1)
- PLP1 (proteolipid protein 1)
- BSCL2 (BSCL2 lipid droplet biogenesis associated, seipin)
- NTRK1 (neurotrophic receptor tyrosine kinase 1)
- KIF5A (kinesin family member 5A)
- L1CAM (L1 cell adhesion molecule)
- TFG (trafficking from ER to golgi regulator)
- ENTPD1 (ectonucleoside triphosphate diphosphohydrolase 1)
- WASHC5 (WASH complex subunit 5)
- DDHD1 (DDHD domain containing 1)
- REEP1 (receptor accessory protein 1)
- NIPA1 (NIPA magnesium transporter 1)
